Organism: Mus musculus
Source: Alliance of Genome Resources curated wild-type expression
Aspect: anatomical structure

Genes expressed here (1):
- Zfp704 (zinc finger protein 704): (TS19, knock-in reporter) PMID:17693064

Structure: cervical sinus
Identifier: EMAPA:16884
Parent terms: part of 4th branchial arch; part of skin
